Seminal_vesicle (part 3 of 4)
Homo sapiens, Enrichr library Jensen TISSUES

Set type: genes or proteins expressed in a tissue or cell type
Resource: http://tissues.jensenlab.org/

Genes, continued:
MGP, MGRN1, MGST1, MGST2, MIA2, MIA3, MIB1, MIB2, MICAL1, MICAL2, MICALL1, MICALL2, MICOS10, MICOS13, MICU1, MICU2, MICU3, MID1IP1, MID2, MIDEAS, MIDN, MIEF1, MIEF2, MIEN1, MIER1,
MIER2, MIER3, MIF, MIF4GD, MIGA1, MIGA2, MIMS1, MIMS2, MINAR1, MINAR2, MINDY1, MINDY2, MINDY3, MINK1, MINPP1, MIOS, MIPEP, MIPOL1, MIR1-1HG, MIR1915HG, MIR9-1HG, MIS12, MIS18A, MIS18BP1, MISO1,
MITD1, MIX23, MKI67, MKKS, MKLN1, MKNK2, MKRN1, MKRN2, MKRN3, MKS1, MKX, MLEC, MLF2, MLH1, MLIP, MLKL, MLLT1, MLLT11, MLLT3, MLLT6, MLPH, MLST8, MLX, MLXIP, MLYCD,
MMAA, MMAB, MMACHC, MMADHC, MME, MMEL1, MMGT1, MMP10, MMP11, MMP14, MMP15, MMP16, MMP2, MMP23B, MMP25, MMP26, MMP3, MMP9, MMRN1, MMRN2, MMS19, MMUT, MN1, MND1, MNMIP1,
MNS1, MOAP1, MOB1A, MOB1B, MOB2, MOB3A, MOB3B, MOB3C, MOB4, MOCOS, MOCS1, MOCS2, MOCS3, MOGAT2, MOGS, MOK, MON1B, MORC2, MORC3, MORF4L2, MORN1, MORN3, MORN4, MORN5, MOS,
MOSPD1, MOSPD3, MPC1, MPC2, MPDU1, MPDZ, MPEG1, MPG, MPHOSPH6, MPHOSPH8, MPHOSPH9, MPND, MPP1, MPP7, MPPE1, MPRIP, MPST, MPV17L, MPZL1, MPZL3, MRAP, MRAP2, MRAS, MRC2, MRE11,
MRGPRD, MRGPRE, MRGPRF, MRGPRX2, MRI1, MRM1, MRM3, MRNIP, MRO, MROH1, MROH2A, MROH8, MROH9, MRPL1, MRPL10, MRPL11, MRPL13, MRPL14, MRPL15, MRPL16, MRPL17, MRPL18, MRPL19, MRPL2, MRPL20,
MRPL21, MRPL22, MRPL23, MRPL24, MRPL27, MRPL28, MRPL3, MRPL32, MRPL34, MRPL36, MRPL37, MRPL38, MRPL39, MRPL4, MRPL40, MRPL41, MRPL42, MRPL44, MRPL45, MRPL47, MRPL48, MRPL49, MRPL50, MRPL51, MRPL52,
MRPL53, MRPL54, MRPL55, MRPL57, MRPL58, MRPL9, MRPS10, MRPS11, MRPS12, MRPS14, MRPS15, MRPS16, MRPS18A, MRPS18C, MRPS2, MRPS22, MRPS23, MRPS24, MRPS26, MRPS28, MRPS30, MRPS31, MRPS33, MRPS34, MRPS35,
MRPS5, MRPS6, MRPS7, MRPS9, MRRF, MRS2, MRTFA, MRTFB, MRTO4, MS4A1, MS4A13, MS4A5, MS4A6A, MS4A7, MS4A8, MSANTD2, MSANTD3-TMEFF1, MSH2, MSH4, MSH6, MSI1, MSI2, MSL1, MSL2, MSL3,
MSMB, MSMP, MSN, MSR1, MSRB1, MSRB2, MSRB3, MSS51, MST1, MST1R, MSTN, MSTO1, MSX1, MT-CO1, MT-CO2, MT-CO3, MT-CYB, MT-ND1, MT-ND3, MT-ND4, MT1A, MT1H, MT3, MTA1, MTA2,
MTA3, MTARC1, MTARC2, MTBP, MTCH1, MTCL1, MTCL2, MTDH, MTF1, MTFMT, MTFR1, MTFR1L, MTFR2, MTG1, MTHFD1, MTHFD1L, MTHFD2, MTHFS, MTIF2, MTIF3, MTM1, MTMR12, MTMR3, MTMR4, MTMR8,
MTNAP1, MTO1, MTPAP, MTR, MTRES1, MTREX, MTRF1L, MTRR, MTTP, MTURN, MTUS2, MTX1, MTX2, MTX3, MUC1, MUC15, MUC2, MUC3A, MUC5B, MUC6, MUL1, MUM1, MUS81, MUSTN1, MUTYH,
MVB12A, MVK, MVP, MX1, MX2, MXD1, MXD4, MXI1, MXRA8, MYB, MYBBP1A, MYBL2, MYBPC2, MYC, MYCBP, MYCBPAP, MYD88, MYDGF, MYEF2, MYF5, MYG1, MYH10, MYH11, MYH13, MYH15,
MYH6, MYH7, MYH8, MYH9, MYL3, MYL5, MYLK, MYLK3, MYLK4, MYMK, MYNN, MYO10, MYO18A, MYO18B, MYO19, MYO1A, MYO1B, MYO1C, MYO1D, MYO1E, MYO1H, MYO3A, MYO3B, MYO5A, MYO5B,
MYO5C, MYO6, MYO7A, MYO7B, MYO9A, MYO9B, MYOC, MYOCD, MYOD1, MYOF, MYOG, MYOM2, MYOM3, MYORG, MYRF, MYSM1, MYT1, MZF1, MZT2A, MZT2B, N4BP1, N4BP2, N4BP2L1, N4BP2L2, N4BP3,
NAA10, NAA16, NAA25, NAA35, NAA38, NAA40, NAA60, NAA80, NAAA, NAALAD2, NAALADL2, NAB2, NABP2, NACAD, NACC1, NACC2, NADK, NADK2, NADSYN1, NAE1, NAF1, NAGA, NAGK, NAGLU, NAGPA,
NAIP, NALCN, NAMPT, NAMPTP1, NANOS1, NANOS2, NANOS3, NANP, NANS, NAP1L1, NAP1L3, NAP1L4, NAP1L5, NAPA, NAPB, NAPEPLD, NAPG, NAPRT, NAPSA, NARS1, NARS2, NASP, NAT1, NAT16, NAT2,
NAT8, NAV1, NAV2, NAV3, NAXD, NAXE, NBAS, NBEA, NBEAL1, NBEAL2, NBL1, NBN, NBPF11, NBPF12, NBPF20, NBPF4, NBPF6, NBR1, NCALD, NCAM2, NCAPD2, NCAPD3, NCAPG, NCAPG2, NCBP1,
NCBP2, NCBP2L, NCBP3, NCCRP1, NCF1, NCF2, NCK1, NCK2, NCKAP1, NCKAP1L, NCKAP5, NCKAP5L, NCLN, NCOA1, NCOA3, NCOA4, NCOA5, NCOA6, NCOA7, NCOR1, NCOR2, NCR2, NCR3LG1, NCS1, NCSTN,
NDE1, NDFIP1, NDFIP2, NDOR1, NDP, NDRG1, NDRG2, NDRG3, NDRG4, NDST1, NDST2, NDST3, NDUFA1, NDUFA12, NDUFA13, NDUFA2, NDUFA3, NDUFA5, NDUFA7, NDUFA8, NDUFA9, NDUFAB1, NDUFAF1, NDUFAF2, NDUFAF3,
NDUFAF4, NDUFAF6, NDUFAF7, NDUFB11, NDUFB2, NDUFB3, NDUFB4, NDUFB5, NDUFB6, NDUFB7, NDUFB8, NDUFB9, NDUFC2, NDUFS2, NDUFS3, NDUFS4, NDUFS5, NDUFS6, NDUFS8, NDUFV1, NDUFV2, NDUFV3, NEBL, NECTIN1, NECTIN2,
NECTIN3, NECTIN4, NEDD1, NEDD4, NEDD4L, NEDD8, NEDD9, NEIL1, NEK1, NEK10, NEK3, NEK4, NEK5, NEK6, NEK7, NEK9, NELFA, NELFB, NELL1, NELL2, NEMF, NEMP1, NENF, NEO1, NETO2,
NEU4, NEURL1B, NEURL4, NEUROD4, NEUROG2, NEUROG3, NEXMIF, NF1, NF2, NFAM1, NFASC, NFATC2, NFATC3, NFATC4, NFE2, NFE2L1, NFE2L2, NFIA, NFIB, NFIC, NFKB1, NFKB2, NFKBIA, NFKBIB, NFKBID,
NFKBIE, NFRKB, NFS1, NFU1, NFYA, NFYB, NGB, NGEF, NGFR, NGLY1, NGRN, NHEJ1, NHERF1, NHERF2, NHERF4, NHLH1, NHLRC2, NHLRC3, NHP2, NHS, NHSL1, NHSL2, NHSL3, NIBAN1, NIBAN2,
NICOL1, NID1, NIF3L1, NIM1K, NIN, NINL, NIP7, NIPA1, NIPAL3, NIPAL4, NIPBL, NIPSNAP1, NIPSNAP2, NIPSNAP3A, NIPSNAP3B, NISCH, NKAIN1, NKAIN4, NKAP, NKAPD1, NKD1, NKD2, NKTR, NKX2-1, NKX2-2,
NKX2-8, NKX3-1, NKX3-2, NKX6-3, NLGN1, NLN, NLRC4, NLRP1, NLRP10, NLRP12, NLRP3, NLRP4, NLRP7, NMB, NME1, NME3, NME5, NME6, NME7, NME8, NME9, NMI, NMNAT1, NMNAT2, NMNAT3,
NMRAL1, NMRK1, NMS, NMT1, NMT2, NMU, NMUR1, NNT, NOA1, NOAZFP, NOB1, NOBOX, NOCT, NODAL, NOG, NOL10, NOL11, NOL3, NOL4, NOL4L, NOL6, NOL7, NOL8, NOLC1, NOMO1,
NOMO2, NOMO3, NONO, NOP10, NOP53, NOP56, NOP58, NOPCHAP1, NOS2, NOSIP, NOSTRIN, NOTCH1, NOTCH2NLA, NOTCH3, NOTUM, NOVA1, NOX1, NOX4, NOXA1, NOXRED1, NPAP1, NPAS2, NPB, NPC1, NPC2,
NPDC1, NPEPL1, NPEPPS, NPFFR1, NPFFR2, NPHP1, NPIPA1, NPIPA3, NPIPB7, NPL, NPLOC4, NPM1, NPM3, NPPC, NPR1, NPR3, NPRL2, NPRL3, NPSR1, NPTX2, NPTXR, NPVF, NPY, NPY1R, NPY2R,
NPY4R, NPY5R, NQO1, NQO2, NR1D1, NR1D2, NR1H3, NR1H4, NR1I3, NR2C2, NR2C2AP, NR2F1, NR3C1, NR3C2, NR4A2, NR4A3, NR5A2, NRARP, NRAS, NRBF2, NRBP1, NRBP2, NRCAM, NRDE2, NREP,
NRF1, NRG1, NRG2, NRG4, NRIP1, NRIP3, NRK, NRN1L, NRP1, NRP2, NRSN2, NSA2, NSD2, NSD3, NSDHL, NSF, NSFL1C, NSG1, NSL1, NSMAF, NSMCE1, NSMCE4A, NSMF, NSRP1, NSUN2,
NSUN3, NSUN4, NSUN5, NSUN6, NSUN7, NT5C, NT5C1A, NT5C3B, NT5DC1, NT5DC2, NT5DC4, NT5E, NT5M, NTAQ1, NTF3, NTHL1, NTMT1, NTN1, NTN4, NTPCR, NTRK1, NTRK2, NUAK1, NUAK2, NUB1,
NUBP1, NUBP2, NUBPL, NUCB1, NUCB2, NUCLEOLIN, NUDC, NUDCD1, NUDCD2, NUDCD3, NUDT1, NUDT12, NUDT14, NUDT15, NUDT16, NUDT16L1, NUDT17, NUDT18, NUDT19, NUDT2, NUDT21, NUDT22, NUDT4, NUDT6, NUDT7,
NUDT8, NUDT9, NUFIP1, NUFIP2, NUMA1, NUMB, NUP153, NUP155, NUP188, NUP35, NUP42, NUP43, NUP50, NUP58, NUP62, NUP62CL, NUP85, NUP88, NUP93, NUSAP1, NUTF2, NVL, NWD1, NXF1, NXF3,
NXF5, NXN, NXNL1, NXNL2, NXPE3, NXPE4, NXPH1, NXT2, NYAP1, NYAP2, NYNRIN, OAF, OARD1, OAS1, OAS2, OAS3, OAT, OAZ1, OAZ2, OAZ3, OBI1, OBP2A, OBSCN, OBSCN-AS1, OBSL1,
OCA2, OCEL1, OCIAD1, OCLN, OCRL, OCSTAMP, ODAD1, ODC1, ODF2L, ODR4, OFCC1, OFD1, OGA, OGDH, OGDHL, OGFOD2, OGFR, OGFRL1, OGG1, OGN, OGT, OIP5, OIT3, OLA1, OLAH,
OLFML2A, OLIG3, OLR1, OMA1, OOSP1, OPA1, OPA3, OPALIN, OPHN1, OPN3, OPRK1, OPTC, OPTN, OR10AD1, OR10D3, OR10G3, OR10Q1, OR10R2, OR10S1, OR10V1, OR10X1, OR11H1, OR11H4, OR13C3, OR13D1,
OR14K1, OR1L3, OR1Q1, OR1S1, OR1S2, OR2AE1, OR2AK2, OR2B11, OR2D3, OR2K2, OR2M4, OR2W3, OR2Z1, OR4C15, OR4C3, OR4C5, OR4K1, OR4K15, OR4X2, OR51E1, OR51G1, OR51J1, OR51M1, OR51Q1, OR51T1,
OR52I2, OR5A2, OR5L1, OR5L2, OR5T1, OR5T2, OR5V1, OR6K3, OR6N2, OR6P1, OR7A5, OR7C1, OR7C2, OR8D1, OR8K1, OR8S1, OR9K2, ORAI2, ORAI3, ORC1, ORC3, ORC4, ORC5, ORC6, ORM1,
ORM2, OS9, OSBP, OSBP2, OSBPL11, OSBPL1A, OSBPL2, OSBPL5, OSBPL7, OSBPL9, OSCP1, OSER1, OSGEP, OSGEPL1, OSGIN2, OSM, OSMR, OSR1, OSTF1, OSTM1, OSTN, OTOF, OTOL1, OTOP1, OTOP2,
OTOP3, OTOR, OTP, OTUB1, OTUB2, OTUD1, OTUD4, OTUD6A, OTUD6B, OTUD7A, OTUD7B, OTULIN, OTX2, OVCH1, OXA1L, OXCT1, OXCT2, OXER1, OXNAD1, OXR1, OXSM, OXSR1, OXTR, P2RX1, P2RX2,
P2RX4, P2RX6, P2RX7, P2RY1, P2RY11, P2RY12, P2RY14, P2RY6, P3H1, P3H2, P3H4, P4HA1, P4HA2, P4HA3, P4HB, P4HTM, PA2G4, PABIR1, PABIR2, PABIR3, PABPC1, PABPC3, PABPC4, PABPC5, PABPN1,
PABPN1L, PACC1, PACRGL, PACS1, PACS2, PACSIN1, PACSIN3, PADI3, PAFAH1B1, PAFAH1B2, PAFAH1B3, PAFAH2, PAGE2, PAGE2B, PAGE4, PAGE5, PAGR1, PAICS, PAIP2, PAK1, PAK1IP1, PAK4, PALB2, PALD1, PALM,
PALM3, PALMD, PALS1, PAN3, PANK1, PANK2, PANK3, PANK4, PANX1, PAOX, PAPLN, PAPOLA, PAPOLB, PAPPA2, PAQR6, PAQR7, PAQR9, PARD3B, PARD6A, PARD6B, PARD6G, PARK7, PARL, PARM1, PARN,
PARP1, PARP11, PARP12, PARP14, PARP2, PARP4, PARP6, PARP8, PARPBP, PARS2, PARVA, PARVG, PASD1, PASK, PATL1, PATZ1, PAWR, PAX2, PAX3, PAX4, PAX6, PAX9, PAXBP1, PAXIP1, PAXX,
PBK, PBLD, PBRM1, PBXIP1, PC, PCARE, PCBD1, PCBD2, PCBP1, PCBP2, PCBP3, PCCA, PCCB, PCDH1, PCDH11X, PCDH11Y, PCDH12, PCDH17, PCDH18, PCDH7, PCDH8, PCDHAC2, PCDHB1, PCDHB10, PCDHB11,
PCDHB12, PCDHB14, PCDHB15, PCDHB16, PCDHB3, PCDHB4, PCDHB5, PCDHB6, PCDHB7, PCDHB8, PCDHGC4, PCED1B, PCF11, PCGF1, PCGF3, PCGF5, PCIF1, PCK1, PCK2, PCLO, PCM1, PCMT1, PCMTD1, PCMTD2, PCNA,
PCNP, PCNT, PCNX2, PCNX4, PCOTH, PCP4, PCSK1, PCSK2, PCSK4, PCSK5, PCSK6, PCTP, PCYOX1, PCYOX1L, PCYT1A, PCYT2, PDAP1, PDC, PDCD1, PDCD10, PDCD11, PDCD1LG2, PDCD2, PDCD4, PDCD5,
PDCD6, PDCD6IP, PDCD7, PDCL, PDCL2, PDCL3, PDE11A, PDE12, PDE1A, PDE1C, PDE2A, PDE3B, PDE4A, PDE4B, PDE4D, PDE4DIP, PDE5A, PDE6D, PDE7A, PDE7B, PDE8B, PDE9A, PDGFB, PDGFD, PDHA1,
PDHA2, PDHB, PDHX, PDIA3, PDIA4, PDIA5, PDIA6, PDK1, PDK2, PDK4, PDLIM1, PDLIM3, PDLIM4, PDLIM5, PDP1, PDP2, PDPK1, PDPN, PDPR, PDS5A, PDS5B, PDSS1, PDSS2, PDXDC1, PDXK,
PDXP, PDYN, PDZD11, PDZD2, PDZD4, PDZD8, PDZD9, PDZK1, PDZK1IP1, PDZRN3, PDZRN4, PEA15, PEAK1, PEAK3, PEBP1, PEBP4, PECR, PEG3, PELI1, PELI2, PELI3, PELO, PELP1, PEMT, PENK,
PEPD, PER3, PES1, PEX11A, PEX11B, PEX13, PEX14, PEX16, PEX19, PEX2, PEX26, PEX3, PEX39, PEX5, PEX6, PEX7, PFAS, PFDN1, PFDN2, PFDN4, PFDN5, PFKFB3, PFKL, PFKM, PFKP,
PFN1, PFN2, PFN3, PGAM1, PGAM2, PGAM4, PGAP1, PGAP2, PGAP3, PGAP4, PGAP6, PGBD1, PGBD2, PGBD3, PGBD4, PGC, PGD, PGF, PGGHG, PGGT1B, PGK1, PGK2, PGLS, PGLYRP2, PGLYRP4,
PGM1, PGM2, PGM3, PGM5, PGP, PGPEP1, PGPEP1L, PGR, PGRMC1, PGS1, PHACTR1, PHACTR2, PHACTR3, PHACTR4, PHAF1, PHB1, PHB2, PHC1, PHC2, PHC3, PHEX, PHF10, PHF11, PHF12, PHF13,
PHF14, PHF19, PHF2, PHF20, PHF20L1, PHF21A, PHF23, PHF24, PHF3, PHF5A, PHF6, PHF7, PHF8, PHGDH, PHIP, PHKA1, PHKA2, PHLDA1, PHLDA2, PHLDA3, PHLDB1, PHLDB3, PHLPP1, PHOSPHO2, PHPT1,
PHYH, PHYHIP, PI15, PI16, PI4K2B, PI4KA, PI4KB, PIAS1, PICALM, PICK1, PIDD1, PIERCE1, PIF1, PIGA, PIGB, PIGC, PIGG, PIGH, PIGK, PIGL, PIGN, PIGP, PIGQ, PIGR, PIGU,
PIGX, PIGZ, PIH1D1, PIH1D2, PIK3C2A, PIK3C2B, PIK3C3, PIK3CA, PIK3CB, PIK3CD, PIK3CD-AS1, PIK3R1, PIK3R3, PIK3R4, PIK3R5, PIKFYVE, PILRB, PIM1, PIM2, PIMREG, PIN1, PIN4, PINK1, PIP, PIP4K2C,
PIP4P1, PIP4P2, PIP5K1A, PIP5K1B, PIP5K1C, PIPOX, PIR, PISD, PITPNA, PITPNB, PITPNC1, PITPNM2, PITRM1, PITX1, PITX3, PIWIL1, PJA1, PJA2, PKD1, PKD1L1, PKD1L1-AS1, PKD2, PKD2L1, PKD2L2, PKDCC,
PKHD1L1, PKIA, PKIB, PKIG, PKM, PKMYT1, PKN1, PKN2, PKN3, PKNOX2, PKP1, PKP3, PKP4, PLA1A, PLA2G10, PLA2G12A, PLA2G12B, PLA2G15, PLA2G2D, PLA2G3, PLA2G4A, PLA2G4C, PLA2G4E, PLA2G4F, PLA2G5,
PLA2G6, PLAA, PLAAT1, PLAAT2, PLAAT3, PLAAT4, PLAAT5, PLAC8, PLAC9, PLAGL2, PLAT, PLB1, PLBD2, PLCB1, PLCB2, PLCD1, PLCD3, PLCD4, PLCE1, PLCG1, PLCG2, PLCH1, PLCL1, PLCXD2, PLCXD3,
PLD1, PLD2, PLD3, PLD4, PLD5, PLD6, PLEC, PLEK2, PLEKHA1, PLEKHA2, PLEKHA3, PLEKHA4, PLEKHA5, PLEKHA6, PLEKHA7, PLEKHD1, PLEKHG1, PLEKHG2, PLEKHG4, PLEKHG4B, PLEKHG5, PLEKHH3, PLEKHJ1, PLEKHM2, PLEKHM3,
PLEKHN1, PLEKHS1, PLET1, PLG, PLGRKT, PLIN1, PLIN3, PLK1, PLK2, PLK3, PLK4, PLK5, PLLP, PLOD2, PLP1, PLP2, PLPBP, PLPP2, PLPP3, PLPP4, PLPP6, PLPPR2, PLPPR3, PLPPR4, PLPPR5,
PLRG1, PLS1, PLS3, PLSCR5, PLTP, PLXDC1, PLXDC2, PLXNA1, PLXNA2, PLXNB1, PLXNB2, PLXND1, PM20D2, PMCH, PMFBP1, PML, PMM1, PMM2, PMPCA, PMPCB, PMS1, PMS2, PMVK, PNCK, PNISR,
PNKD, PNKP, PNLIPRP3, PNMA1, PNMA6A, PNMA8A, PNMT, PNN, PNOC, PNP, PNPLA1, PNPLA3, PNPLA4, PNPLA5, PNPLA6, PNPLA7, PNPLA8, PNPO, PNPT1, PNRC1, PNRC2, POC1A, POC1B, POC5, PODN,
PODNL1, PODXL, PODXL2, POFUT1, POFUT2, POFUT3, POFUT4, POGK, POGLUT1, POGLUT2, POGLUT3, POGZ, POLA1, POLA2, POLB, POLD1, POLD2, POLD3, POLE2, POLE3, POLG, POLH, POLQ, POLR1A, POLR1B,
POLR1C, POLR1D, POLR1E, POLR1F, POLR2A, POLR2B, POLR2C, POLR2D, POLR2F, POLR2G, POLR2H, POLR2I, POLR2J, POLR2J3, POLR3A, POLR3B, POLR3C, POLR3E, POLR3F, POLR3GL, POLR3H, POLR3K, POLRMT, POM121C, POM121L12,
POM121L2, POM121L7P, POMGNT1, POMGNT2, POMK, POMP, POMT2, PON2, PON3, POP4, POPDC1, POPDC2, POR, POTEB, POTEC, POTEE, POTEF, POTEG, POTEH, POTEI, POTEJ, POU1F1, POU2AF1, POU2AF2, POU2F1,
POU3F4, POU6F1, POU6F2, PP13004, PP2D1, PPA1, PPA2, PPARD, PPAT, PPBP, PPCDC, PPCS, PPDPF, PPEF1, PPEF2, PPFIA1, PPFIA2, PPFIBP1, PPFIBP2, PPHLN1, PPIA, PPIAL4G, PPIB, PPIC, PPID,
PPIE, PPIG, PPIH, PPIL2, PPIL3, PPIL4, PPIP5K1, PPIP5K2, PPL, PPM1B, PPM1D, PPM1E, PPM1F, PPM1G, PPM1H, PPM1K, PPM1L, PPM1M, PPM1N, PPME1, PPOX, PPP1CA, PPP1CB, PPP1R12B, PPP1R12C,
PPP1R13B, PPP1R13L, PPP1R14B, PPP1R15A, PPP1R16A, PPP1R1B, PPP1R1C, PPP1R2, PPP1R21, PPP1R26, PPP1R27, PPP1R36, PPP1R37, PPP1R3B, PPP1R3C, PPP1R3D, PPP1R3E, PPP1R3F, PPP1R42, PPP1R7, PPP1R8, PPP1R9A, PPP2CA, PPP2CB, PPP2R1A,
PPP2R1B, PPP2R2A, PPP2R2B, PPP2R2C, PPP2R2D, PPP2R3A, PPP2R3C, PPP2R5B, PPP2R5C, PPP2R5D, PPP2R5E, PPP3CA, PPP3CB, PPP3CC, PPP4C, PPP4R1, PPP4R1L, PPP4R2, PPP4R3A, PPP4R3B, PPP5C, PPP6C, PPP6R2, PPP6R3, PPRC1,
PPT1, PPTC7, PPWD1, PQBP1, PRAC1, PRADC1, PRAF2, PRAG1, PRAM1, PRAME, PRAMEF12, PRAMEF7, PRAMEF8, PRC1, PRCC, PRCP, PRDM10, PRDM11, PRDM14, PRDM15, PRDM2, PRDM4, PRDM5, PRDM6, PRDM8,
PRDX1, PRDX2, PRDX3, PRDX4, PRDX5, PRDX6, PREB, PRELID1, PRELID3B, PREP, PREX1, PREX2, PRICKLE2, PRICKLE3, PRICKLE4, PRIM1, PRIMA1, PRIMPOL, PRKAA1, PRKAA2, PRKAB1, PRKAB2, PRKACA, PRKACB, PRKACG,
PRKAG2, PRKAR1A, PRKAR1B, PRKAR2A, PRKCA, PRKCD, PRKCG, PRKCH, PRKCI, PRKCSH, PRKCZ, PRKD1, PRKD2, PRKD3, PRKG1, PRKG2, PRKN, PRKRA, PRKRIP1, PRKX, PRLH, PRM3, PRMT2, PRMT3, PRMT5,
PRMT6, PRMT7, PRMT8, PRNT, PROC, PROCA1, PROCR, PRODH, PROKR1, PROKR2, PROM1, PROM2, PRORP, PROSER1, PROSER2, PROSER3, PROX2, PROZ, PRP4K, PRPF18, PRPF19, PRPF3, PRPF31, PRPF38A, PRPF39,
PRPF4, PRPF40A, PRPF40B, PRPF6, PRPF8, PRPS1, PRPSAP2, PRR11, PRR12, PRR14, PRR15L, PRR16, PRR23E, PRR25, PRR29, PRR30, PRR32, PRR33, PRR7, PRRC1, PRRC2A, PRRC2B, PRRC2C, PRRG3, PRRG4,
PRRT2, PRRT3, PRRT4, PRRX2, PRSS1, PRSS23, PRSS27, PRSS3, PRSS36, PRSS37, PRSS42P, PRSS48, PRSS50, PRSS53, PRSS54, PRSS55, PRSS57, PRTFDC1, PRTG, PRUNE2, PRXL2B, PRXL2C, PSAP, PSAPL1, PSCA,
PSD4, PSEN1, PSENEN, PSG11, PSG3, PSG4, PSG5, PSG6, PSG8, PSG9, PSIP1, PSKH1, PSKH2, PSMA1, PSMA2, PSMA3, PSMA4, PSMA5, PSMA6, PSMA8, PSMB1, PSMB10, PSMB11, PSMB2, PSMB3,
PSMB6, PSMB7, PSMC1, PSMC2, PSMC3, PSMC4, PSMC5, PSMC6, PSMD1, PSMD10, PSMD12, PSMD13, PSMD14, PSMD2, PSMD3, PSMD4, PSMD5, PSMD6, PSMD7, PSMD8, PSMD9, PSME1, PSME3, PSME3IP1, PSME4,
PSMF1, PSMG2, PSPC1, PSPH, PSTK, PSTPIP2, PTAFR, PTAR1, PTBP1, PTCD3, PTCH1, PTCHD1, PTCHD3, PTCHD4, PTDSS1, PTDSS2, PTEN, PTER, PTF1A, PTGDS, PTGER4, PTGES, PTGES2, PTGES3, PTGES3L-AARSD1,
PTGFRN, PTGIS, PTGR1, PTGR2, PTGR3, PTGS1, PTGS2, PTH, PTH1R, PTK2, PTK2B, PTK6, PTK7, PTMA, PTMS, PTP4A2, PTPA, PTPDC1, PTPMT1, PTPN1, PTPN12, PTPN13, PTPN14, PTPN2, PTPN20,
PTPN21, PTPN22, PTPN23, PTPN3, PTPN4, PTPN6, PTPN7, PTPN9, PTPRA, PTPRB, PTPRD, PTPRE, PTPRF, PTPRJ, PTPRK, PTPRM, PTPRN2, PTPRQ, PTPRR, PTPRT, PTPRU, PTRH1, PTRH2, PTRHD1, PTTG1,
PTTG1IP, PUF60, PUM1, PUM2, PUM3, PURB, PURG, PUS1, PUS10, PUS3, PUS7, PUS7L, PUSL1, PVR, PVRIG, PWP2, PWWP2A, PXDC1, PXDN, PXDNL, PXK, PXMP4, PXN, PXT1, PXYLP1,
PYCARD, PYCR1, PYGL, PYGO1, PYGO2, PYM1, PYROXD1, PYROXD2, PYURF, PZP, Q1AN28, Q5VXX5, Q5XPU7, Q6ZP70, Q6ZRK0, Q6ZRL6, Q6ZUH9, Q86VG7, Q8NAS8, Q8NAX6, Q9H3C3, Q9P1D0, Q9P1L5, QARS, QKI,
QPCT, QPRT, QRFP, QRFPR, QRICH1, QRICH2, QRSL1, QSER1, QSOX2, QTGAL, QTMAN, QTRT1, QTRT2, R3HCC1, R3HCC1L, R3HDM2, R3HDM4, RAB10, RAB11A, RAB11FIP1, RAB11FIP2, RAB11FIP3, RAB11FIP5, RAB12, RAB13,
RAB14, RAB15, RAB17, RAB18, RAB19, RAB1A, RAB1B, RAB20, RAB21, RAB22A, RAB23, RAB25, RAB27A, RAB27B, RAB28, RAB29, RAB2A, RAB30, RAB31, RAB32, RAB34, RAB35, RAB39B, RAB3B, RAB3D,
RAB3GAP1, RAB3GAP2, RAB3IP, RAB40C, RAB4A, RAB5A, RAB5B, RAB5C, RAB5IF, RAB6A, RAB6B, RAB6C, RAB7A, RAB9A, RAB9B, RABAC1, RABEP1, RABEP2, RABEPK, RABGAP1L, RABGGTA, RABGGTB, RABIF, RABL2A, RABL3,
RABL6, RAC1, RAC2, RAC3, RACGAP1, RACK1, RAD17, RAD18, RAD21, RAD21L1, RAD23A, RAD23B, RAD50, RAD51, RAD51AP2, RAD51B, RAD54B, RAD54L, RAD9A, RAD9B, RADIL, RADX, RAET1E, RAF1, RAG2,
RAI14, RALA, RALB, RALBP1, RALGAPA2, RALGAPB, RALGDS, RALGPS2, RALY, RAMAC, RANBP1, RANBP17, RANBP2, RANBP3, RANBP3L, RANBP6, RANBP9, RANGAP1, RANGRF, RAP1A, RAP1GAP, RAP1GAP2, RAP1GDS1, RAP2A, RAPGEF1,
RAPGEF3, RAPGEF4, RAPGEF5, RAPGEFL1, RAPH1, RAPSN, RARB, RARG, RARRES1, RARS2, RASA2, RASA3, RASAL1, RASAL2, RASD1, RASD2, RASEF, RASGEF1A, RASGEF1B, RASGEF1C, RASGRF1, RASGRF2, RASGRP2, RASL11A, RASL11B,
RASSF1, RASSF2, RASSF3, RASSF4, RASSF8, RASSF9, RAVER1, RAVER2, RB1, RB1CC1, RBBP4, RBBP5, RBBP6, RBBP7, RBBP8NL, RBBP9, RBCK1, RBFA, RBFOX1, RBFOX2, RBKS, RBL1, RBL2, RBM10, RBM11,
RBM12, RBM15, RBM15B, RBM17, RBM18, RBM20, RBM22, RBM23, RBM25, RBM26, RBM27, RBM28, RBM33, RBM34, RBM38, RBM39, RBM41, RBM42, RBM43, RBM45, RBM46, RBM47, RBM48, RBM4B, RBM5,
RBM6, RBM7, RBM8A, RBMS2, RBMS3, RBMX2, RBMXL1, RBP1, RBP4, RBP5, RBP7, RBPMS, RBSN, RC3H1, RC3H2, RCAN1, RCAN2, RCBTB2, RCC1, RCC1L, RCCD1, RCHY1, RCN1, RCN2, RCN3,
RCOR1, RCOR2, RCOR3, RDH13, RDH14, RDM1, RDX, REC114, RECQL, RECQL5, REDIC1, REEP4, REEP5, REEP6, REL, RELA, RELB, RELCH, RELL1, RELN, REM1, REN, REP15, REPIN1, REPS1,
REPS2, RER1, RERE, RERGL, RESF1, RESP18, REST, RET, RETNLB, RETREG3, RETSAT, REV1, REV3L, REXO1, REXO1L11P, REXO2, REXO4, RFC1, RFC2, RFC3, RFC4, RFC5, RFESD, RFFL, RFK,
RFNG, RFPL4A, RFTN2, RFX1, RFX3, RFX5, RFX7, RFXANK, RGCC, RGL1, RGL3, RGMA, RGP1, RGPD1, RGPD3, RGPD4, RGPD6, RGPD8, RGS10, RGS11, RGS13, RGS14, RGS16, RGS17, RGS18,
RGS19, RGS22, RGS3, RGS4, RGS5, RGS6, RGS7, RGS7BP, RHBDD1, RHBDD2, RHBDD3, RHBDL1, RHBDL2, RHEB, RHEBL1, RHEX, RHOA, RHOB, RHOBTB1, RHOBTB3, RHOH, RHOJ, RHOT1, RHOT2, RHOU,
RHPN1, RIBC1, RIC1, RIC3, RIC8A, RIC8B, RICTOR, RIDA, RIF1, RIGI, RIIAD1, RILP, RILPL1, RILPL2, RIMBP2, RIMKLA, RIMOC1, RIMS2, RIMS4, RIN1, RINL, RIOK1, RIOK2, RIOK3, RIOX2,
RIPK1, RIPK2, RIPK3, RIPK4, RIPOR3, RIPPLY3, RIT1, RITA1, RLIM, RLN3, RMDN1, RMDN2, RMDN3, RMI1, RMI2, RMND1, RMND5A, RMND5B, RNASE1, RNASE10, RNASE11, RNASE2, RNASE3, RNASE7, RNASE9,
RNASEH2B, RNASEK, RNASEK-C17orf49, RNASEL, RNF10, RNF103, RNF11, RNF111, RNF113A, RNF114, RNF115, RNF121, RNF122, RNF125, RNF128, RNF13, RNF130, RNF135, RNF138, RNF139, RNF14, RNF141, RNF144A, RNF144B, RNF146,
RNF148, RNF149, RNF150, RNF157, RNF167, RNF17, RNF170, RNF180, RNF181, RNF186, RNF187, RNF19A, RNF19B, RNF2, RNF20, RNF207, RNF208, RNF213, RNF214, RNF215, RNF216, RNF220, RNF222, RNF24, RNF26,
RNF31, RNF32, RNF38, RNF4, RNF40, RNF43, RNF5, RNF6, RNF8, RNFT1, RNGTT, RNH1, RNMT, RNPEP, RNPEPL1, RO60, ROBO1, ROBO3, ROCK1, ROCK2, ROMO1, ROPN1, ROPN1B, ROR2, RORA,
RORB, RP1-241P17, RP9, RPA1, RPA2, RPA3, RPAIN, RPAP1, RPAP2, RPAP3, RPE, RPF1, RPF2, RPGR, RPGRIP1, RPGRIP1L, RPH3AL, RPIA, RPL10, RPL10A, RPL10L, RPL11, RPL12, RPL13, RPL13A,
RPL14, RPL15, RPL17-C18orf32, RPL18, RPL18A, RPL19, RPL21, RPL23, RPL23A, RPL24, RPL26, RPL26L1, RPL27, RPL27A, RPL28, RPL30, RPL32, RPL34, RPL35, RPL36, RPL38, RPL39L, RPL41, RPL5, RPL7,
RPL8, RPLP0, RPLP1, RPLP2, RPN1, RPN2, RPP14, RPP25, RPP25L, RPP30, RPP38-DT, RPP40, RPRD1A, RPS10, RPS12, RPS14, RPS15, RPS15A, RPS16, RPS17, RPS19BP1, RPS2, RPS20, RPS23, RPS25,
RPS27A, RPS28, RPS29, RPS3, RPS3A, RPS4X, RPS4Y1, RPS4Y2, RPS5, RPS6, RPS6KA1, RPS6KA2, RPS6KA3, RPS6KA4, RPS6KA5, RPS6KA6, RPS6KB1, RPS6KB2, RPS6KL1, RPS7, RPS9, RPSA, RPTN, RPTOR, RPUSD1,
RPUSD2, RPUSD3, RPUSD4, RRAGA, RRAGB, RRAGC, RRAS, RRAS2, RRBP1, RREB1, RRH, RRM2B, RRN3, RRP15, RRP1B, RRP36, RRP7A, RRP8, RRS1, RSAD1, RSAD2, RSBN1, RSKR, RSL1D1, RSPH14,
RSPH3, RSPH4A, RSPO1, RSPO2, RSPO3, RSPRY1, RSRC1, RSRC2, RTCA, RTCB, RTF1, RTKN, RTKN2, RTL10, RTL3, RTL4, RTL6, RTL8A, RTL8B, RTL8C, RTL9, RTN4IP1, RTN4R, RTN4RL1, RTN4RL2,
RTP2, RTP3, RTP4, RTP5, RTRAF, RUBCN, RUBCNL, RUFY1, RUFY2, RUFY3, RUFY4, RUNDC1, RUNDC3A, RUNDC3B, RUNX2, RUSC1, RUSC2, RUSF1, RUVBL1, RUVBL2, RWDD1, RWDD2A, RWDD4, RXFP1, RXFP3,
RXRA, RXRB, RYBP, RYK, RYR2, RYR3, S100A1, S100A10, S100A11, S100A13, S100A14, S100A4, S100A6, S100B, S100PBP, S100Z, S1PR1, S1PR3, SAAL1, SAC3D1, SACK1A, SACK1B, SACK1C, SACK1F, SACK1G,
SACK1H, SACM1L, SACS, SAE1, SAFB, SAFB2, SALL1, SALL4, SAMD1, SAMD10, SAMD11, SAMD12, SAMD13, SAMD14, SAMD15, SAMD3, SAMD4A, SAMD4B, SAMD5, SAMD7, SAMD9, SAMD9L, SAMHD1, SAMM50, SAMSN1,
SANBR, SAP18, SAP30BP, SAPCD2, SAR1A, SAR1B, SARDH, SARNP, SARS1, SARS2, SART1, SART3, SASH1, SASH3, SAT1, SATB1, SATB2, SAV1, SAXO1, SAXO2, SAXO5, SAXO6, SAYSD1, SBDS, SBF2,
SBK2, SBNO1, SBNO2, SBSPON, SCAF1, SCAF11, SCAF4, SCAF8, SCAI, SCAMP2, SCAMP3, SCAMP4, SCAND1, SCAP, SCAPER, SCARA3, SCARA5, SCARB1, SCARB2, SCARF1, SCARF2, SCD, SCD5, SCFD1, SCFD2,
SCG2, SCG3, SCG5, SCGB1D2, SCGB1D4, SCGB2B2, SCGN, SCIMP, SCIN, SCLT1, SCLY, SCML1, SCN1A, SCN2B, SCN3A, SCN4B, SCN7A, SCN9A, SCNM1, SCNN1A, SCNN1B, SCNN1D, SCO1, SCO2, SCP2,
SCP2D1, SCPEP1, SCRG1, SCRIB, SCRN1, SCRN2, SCRN3, SCRT1, SCTR, SCUBE1, SCUBE2, SCX, SCYL2, SDC1, SDC2, SDC3, SDC4, SDCBP, SDE2, SDF2, SDF2L1, SDF4, SDHA, SDHAF2, SDHAF3,
SDHAF4, SDHB, SDHD, SDK1, SDK2, SDR39U1, SDR42E1, SDR42E2, SDR9C7, SDS, SDSL, SEC13, SEC14L1, SEC14L5, SEC16A, SEC16B, SEC22A, SEC23B, SEC23IP, SEC24A, SEC24B, SEC24C, SEC24D, SEC31A, SEC31B,
SEC61A1, SEC61B, SEC61G, SEC62, SEC63, SECISBP2, SECISBP2L, SECTM1, SEH1L, SEL1L3, SELENBP1, SELENOH, SELENOM, SELENON, SELENOS, SELENOT, SELL, SELP, SEM1, SEMA3A, SEMA3C, SEMA3E, SEMA3G, SEMA4B, SEMA4C,
SEMA4D, SEMA4G, SEMA5A, SEMA5B, SEMA6A, SEMA6B, SEMA6D, SEMG1, SEMG2, SENP1, SENP2, SENP3, SENP6, SENP7, SENP8, SEPHS1, SEPHS2, SEPTIN10, SEPTIN12, SEPTIN14, SEPTIN2, SEPTIN3, SEPTIN4, SEPTIN7, SEPTIN9,
SERAC1, SERBP1, SERGEF, SERHL2, SERINC1, SERINC2, SERINC4, SERINC5, SERP1, SERP2, SERPINA1, SERPINA3, SERPINA7, SERPINB10, SERPINB12, SERPINB3, SERPINB4, SERPINB5, SERPINB6, SERPINC1, SERPINE1, SERPINF1, SERPINF2, SERPING1, SERPINH1
